# impaired avoidance learning behavior

Organism: Mus musculus
Source: Mouse Genome Informatics, Mammalian Phenotype annotations of single-gene genotypes

impaired ability to associate a previously neutral stimulus with an unpleasant or punishing stimuli so that the animal learns to avoid the previously neutral stimulus

Genes whose perturbation gives this phenotype (2):
- Ptchd1 (patched domain containing 1): Ptchd1<tm2.2Gfng>/Y PMID:27007844
- Sorcs3 (sortilin-related VPS10 domain containing receptor 3): Sorcs3<tm1.1Tew>/Sorcs3<tm1.1Tew> PMID:24069373

Further genes annotated to more specific terms (41):
Gabbr1 Gpr88 Camkmt Tnc Kalrn Bex3 Plppr5 Il33 Nr4a2 Vrk3 Atp6v1b2 Fmr1 Tacr3 Otc Cacng8 Bace1 Rnf180 Htr2c Gm2a Atp1a3 Gabbr2 Gabra1 Esr1 Sp4 App
Arx Thop1 Arsg Chrnb2 Gripap1 Ntm Grin1 Phf8 Nps Adra1b Nfix Rgsc1002 Ryr3 Slc2a1 Disc1 Wwc1

Identifier: MP:0012312
Synonyms: decreased avoidance learning behavior; impaired avoidance learning behaviour; reduced avoidance learning behavior
Parent terms: is a abnormal avoidance learning behavior; is a impaired learning
Child terms with annotated genes: impaired passive avoidance behavior (35); impaired active avoidance behavior (6)
